Organism: Homo sapiens
Source: Harmonizome dataset HMDB Metabolites of Enzymes
Set type: metabolite
Association: protein-metabolite associations by manual literature curation
Measurement: association by literature curation

Genes (8):
ACSM1, ACSM2A, ACSM2B, ACSM3, ACSM4, ACSM5, ACSM6, PLA2G1B

Set: Heptanoic acid
Link: http://www.hmdb.ca/metabolites/HMDB00666
